# nucleotide transport

Organism: Aspergillus nidulans FGSC A4
Source: Gene Ontology annotations
Aspect: biological process
Evidence codes: IEA electronic annotation

The directed movement of a nucleotide, any compound consisting of a nucleoside that is esterified with (ortho)phosphate, into, out of or within a cell.

Genes annotated directly (3):
- ANIA_00346 (putative mitochondrial carrier protein (Rim2)): involved in, IEA
- ANIA_04387 (putative mitochondrial carrier protein): involved in, IEA
- ANIA_10823 (putative mitochondrial folate carrier protein Flx1): involved in, IEA

Further genes annotated to more specific terms (15):
- amcA (protein amc-1)
- ANIA_00257 (protein antA)
- ANIA_01950 (transient receptor potential ion channel family protein)
- ANIA_02173 (calcium-binding mitochondrial carrier protein)
- ANIA_04064 (ADP/ATP carrier protein)
- ANIA_05132 (putative mitochondrial GTP/GDP transporter Ggc1)
- ANIA_05269 (uncharacterized protein)
- ANIA_05801 (putative mitochondrial carrier protein)
- ANIA_06898 (ESCRT-III subunit protein DID4)
- ANIA_06920 (ESCRT-III subunit protein VPS24)
- ANIA_07106 (ESCRT-II subunit protein SNF8)
- ANIA_10303 (putative mitochondrial carrier protein)
- pmp47 (putative peroxisomal membrane protein Pmp47)
- pxa1 (putative peroxisomal ABC transporter (PXA1))
- snf7

Identifier: GO:0006862
Parent terms: is a organophosphate ester transport; is a nucleobase-containing compound transport
Child terms with annotated genes: pyrimidine nucleotide transport (2); purine nucleotide transport (14); FAD transport (3); nucleotide transmembrane transport (8)
